Organism: Danio rerio
Source: FishEnrichr library Phenotype GeneRIF Predicted zscore
Set type: genes predicted for the term from their co-expression with genes already linked to it

Genes (45):
styxl2, foxo4, ppp2r3a, rnf207b, ndrg4, kank2, zbtb4, rtn4a, slc4a3, ghrb, hspb11, ldb2a, mustn1b, tnnt2a, tbx5a, zdhhc16a, nppb, ppp1r14aa, mef2ca, pvalb7, gapdh, nppa, rab6a, fxyd3, il6st,
myo1ea, park7, pgk1, gpib, ahr2, mcamb, cmlc1, hspb7, lrrc39, abrab, msrb3, nkx2-5, mylk3, cldnk, kcnh6a, bmp10, frzb, clcn2b, popdc2, marchf8

Set: tubulin-glycine ligase activity
